Organism: Homo sapiens
Source: Enrichr library DisGeNET
Set type: genes associated with a disease
Resource: https://www.disgenet.org

Genes (64):
FLNA, C3, TBCC, CD24, SELL, THBD, KIR3DL2, EFS, IL2, CD59, RN7SL263P, CFH, CLYBL, GEM, SERPINC1, FCGR3B, FAS, HPRT1, POLR3E, GYPA, GPI, FCGR3A, FES, CD1D, IDH1,
CD55, ADAMTS13, CD48, CXCR2, CEACAM8, CD14, CR1, CDR3, CD40, CRLS1, CXCR4, TNF, CD160, LTBR, CBLIF, CD34, THY1, CD36, ARFGEF2, PIGT, NRAS, TBCE, ITGB2, CSF2, CELSR3,
PIGA, KIR3DL1, SEMA6A, KIR2DS1, RPS6KA3, PTPRC, MME, ECI2, PRTN3, HMGA2, LOC101060521, PTPN11, IFNG, HLA-DRB1

Gene set: Paroxysmal nocturnal hemoglobinuria
